Organism: Gallus gallus
Source: Gene Ontology annotations
Aspect: biological process
Further genes annotated only to more specific terms: 1548
Evidence codes: IEA electronic annotation

Genes annotated directly (1):
- PRDM1 (PR/SET domain 1): involved in, IEA

GO term: cellular developmental process
A biological process whose specific outcome is the progression of a cell over time from an initial condition to a later condition.
Identifier: GO:0048869
Parent terms: is a cellular process; is a developmental process
Child terms with annotated genes: cell fate specification (38); cell fate determination (4); programmed cell death involved in cell development (1); cell differentiation (1547); cell dedifferentiation (3); cell fate commitment (91); cell development (925); cell maturation (43)
